Akt2/AKT2
Homo sapiens, PTMsigDB

Category: kinase substrate sites curated by PhosphoSitePlus

Substrates and sites (36):
- ADAR (adenosine deaminase RNA specific): T1033
- ADARB1 (adenosine deaminase RNA specific B1): T553
- ANKRD2 (ankyrin repeat domain 2): S99
- ATP7A (ATPase copper transporting alpha): S1424; S1466; S1463
- C2CD5 (C2 calcium dependent domain containing 5): S197
- CBY1 (chibby 1, beta catenin antagonist): S20
- CHUK (component of inhibitor of nuclear factor kappa B kinase complex): T23
- CTNNB1 (catenin beta 1): S552
- CYCS (cytochrome c, somatic): Y47
- EDC3 (enhancer of mRNA decapping 3): S161
- EGFR (epidermal growth factor receptor): S229
- ESR1 (estrogen receptor 1): S167
- EZR (ezrin): T567
- FLNC (filamin C): S2233
- FSCN1 (fascin actin-bundling protein 1): T403
- GAPDH (glyceraldehyde-3-phosphate dehydrogenase): T237
- GATA6 (GATA binding protein 6): S290
- HSF1 (heat shock transcription factor 1): S230; S326
- HTRA2 (HtrA serine peptidase 2): S212
- IRF3 (interferon regulatory factor 3): T180; S175; S14; T207
- IRS2 (insulin receptor substrate 2): S365; S1149; S306; S577
- KHSRP (KH-type splicing regulatory protein): S193
- MAP3K5 (mitogen-activated protein kinase kinase kinase 5): S83
- MAT1A (methionine adenosyltransferase 1A): T202; S180
- NF2 (NF2, moesin-ezrin-radixin like (MERLIN) tumor suppressor): S10
- P35226: S316
- P68431: S10; S28; T45
- PDK1 (pyruvate dehydrogenase kinase 1): T346
- PHB2 (prohibitin 2): S91; S176
- PIP5K1C (phosphatidylinositol-4-phosphate 5-kinase type 1 gamma): S555
- PKP1 (plakophilin 1): S63; T179; S191; T180; S127; S118; S65; T171; T82; T61; S69; S174; S54; S185; S57; T166; T189; S188; S84; S60; S121; S59; S119; S56
- PPIF (peptidylprolyl isomerase F): S31
- RACGAP1 (Rac GTPase activating protein 1): T249
- SH3RF1 (SH3 domain containing ring finger 1): S304
- WIPF1 (WAS/WASL interacting protein family member 1): T398; S154
- XIAP (X-linked inhibitor of apoptosis): S87
